Boana raniceps: curated Gene Ontology annotations
Source: UniProt-GOA
Evidence codes: EXP inferred from experiment; IDA direct assay

defense response to Gram-negative bacterium (biological process, GO:0050829)
- A0A2L2DDE6 (Figainin 1): involved in, IDA in interaction with taxon 573 PMID:32967114; involved in, IDA in interaction with taxon 1322345 PMID:32967114; NOT involved in, IDA in interaction with taxon 287 PMID:32967114
- A0A2L2DDD0 (Figainin 2): involved in, IDA in interaction with taxon 287 PMID:32443921; involved in, IDA in interaction with taxon 573 PMID:32443921; involved in, IDA in interaction with taxon 1322345 PMID:32443921

defense response to Gram-positive bacterium (biological process, GO:0050830)
- A0A2L2DDE6: involved in, IDA in interaction with taxon 176280 PMID:32967114; involved in, IDA in interaction with taxon 1201292 PMID:32967114; involved in, IDA in interaction with taxon 1280 PMID:32967114
- A0A2L2DDD0: involved in, IDA in interaction with taxon 176280 PMID:32443921; involved in, IDA in interaction with taxon 37734 PMID:32443921; involved in, IDA in interaction with taxon 1280 PMID:32443921

defense response to fungus (biological process, GO:0050832)
- A0A2L2DDE6: NOT involved in, IDA in interaction with taxon 5476 PMID:32967114; NOT involved in, IDA in interaction with taxon 5480 PMID:32967114
- A0A2L2DDD0: NOT involved in, IDA in interaction with taxon 5480 PMID:32443921; NOT involved in, IDA in interaction with taxon 5476 PMID:32443921

defense response to protozoan (biological process, GO:0042832)
- A0A2L2DDE6: involved in, IDA in interaction with taxon 353153 PMID:32967114
- A0A2L2DDD0: involved in, IDA in interaction with taxon 353153 PMID:32443921

defense response to virus (biological process, GO:0051607)
- A0A2L2DDD0: involved in, IDA PMID:32443921

hemolysis in another organism (biological process, GO:0044179)
- A0A2L2DDE6: involved in, IDA in interaction with taxon 9606 PMID:32967114
- A0A2L2DDD0: involved in, IDA in interaction with taxon 9606 PMID:32443921

extracellular region (cellular component, GO:0005576)
- P86038 (Raniseptin-3): located in, EXP PMID:18976634
- P86188 (Raniseptin-8): located in, EXP PMID:18976634
- A0A2L2DDE6: located in, IDA PMID:32967114
- A0A2L2DDD0: located in, IDA PMID:32443921
- P86040 (Raniseptin-7): located in, EXP PMID:18976634
- P86037 (Raniseptin-1): located in, EXP PMID:18976634
